# oligodendrocyte differentiation

Organism: Gallus gallus
Source: Gene Ontology annotations
Aspect: biological process
Evidence codes: IBA biological aspect of ancestor; IEA electronic annotation; IEP expression pattern; ISS sequence or structural similarity

The process in which a relatively unspecialized cell acquires the specialized features of an oligodendrocyte. An oligodendrocyte is a type of glial cell involved in myelinating the axons of neurons in the central nervous system.

Genes annotated directly (5):
- PTPRZ1 (protein tyrosine phosphatase, receptor type Z1): involved in, IBA
- SHH (sonic hedgehog): involved in, IBA
- SOX10 (SRY-box 10): involved in, ISS
- SOX8 (SRY-box 8): involved in, IEP PMID:11483257
- SOX9 (SRY-box 9): involved in, IBA

Genes annotated directly: involved in, IEA (4):
COX16 MIOS NTRK2 OLIG2

Further genes annotated to more specific terms (14):
B4GALT5, B4GALT6, CLU, CNTN1, CNTNAP1, EIF2B1, EIF2B2, EIF2B3, EIF2B4, EIF2B5, FA2H, MYRF, PLP1, TENM4

Identifier: GO:0048709
Parent terms: is a glial cell differentiation; part of central nervous system development
Child terms with annotated genes: oligodendrocyte development (16); oligodendrocyte cell fate commitment (1)
